microRNA set: SPTLC1
Species: Homo sapiens
Database: miEAA, miRTarBase mature

microRNAs (18):
- hsa-miR-1178-3p
- hsa-miR-122-5p
- hsa-miR-145-5p
- hsa-miR-15a-5p
- hsa-miR-15b-5p
- hsa-miR-16-5p
- hsa-miR-186-5p
- hsa-miR-195-5p
- hsa-miR-3191-5p
- hsa-miR-326
- hsa-miR-330-5p
- hsa-miR-374b-5p
- hsa-miR-4476
- hsa-miR-518c-5p
- hsa-miR-6764-3p
- hsa-miR-6824-3p
- hsa-miR-6876-5p
- hsa-miR-92a-3p
